# transepithelial ammonium transport (GO:0070634)

Organism: Homo sapiens
Source: miEAA, GO Annotations indirect mature

microRNAs (48):
- hsa-miR-6748-3p
- hsa-miR-6848-3p
- hsa-miR-4465
- hsa-let-7c-5p
- hsa-miR-676-5p
- hsa-miR-6821-3p
- hsa-miR-616-5p
- hsa-miR-4421
- hsa-miR-190a-3p
- hsa-miR-4733-3p
- hsa-miR-329-3p
- hsa-miR-4643
- hsa-miR-1277-5p
- hsa-miR-16-5p
- hsa-miR-5699-3p
- hsa-miR-7843-3p
- hsa-miR-192-5p
- hsa-miR-6843-3p
- hsa-miR-127-5p
- hsa-miR-466
- hsa-miR-26b-5p
- hsa-miR-372-5p
- hsa-miR-5580-3p
- hsa-miR-4789-5p
- hsa-miR-373-5p
- hsa-miR-6131
- hsa-miR-30a-5p
- hsa-miR-4789-3p
- hsa-miR-215-5p
- hsa-miR-1911-3p
- hsa-miR-6513-3p
- hsa-miR-8485
- hsa-miR-362-3p
- hsa-miR-371a-5p
- hsa-miR-26a-5p
- hsa-miR-6790-3p
- hsa-miR-3941
- hsa-miR-4719
- hsa-miR-371b-5p
- hsa-miR-935
- hsa-miR-603
- hsa-miR-6504-3p
- hsa-miR-5011-5p
- hsa-miR-3663-5p
- hsa-miR-4786-3p
- hsa-miR-6740-3p
- hsa-miR-1297
- hsa-miR-5197-5p
